GO term: oligosaccharyl transferase activity
Species: Aspergillus nidulans FGSC A4
Database: Gene Ontology annotations
Description: Catalysis of the transfer of a oligosaccharyl group to an acceptor molecule, typically another carbohydrate or a lipid.
Identifier: GO:0004576
Synonyms: oligosaccharide transferase activity
Parent terms: is a hexosyltransferase activity
Child terms with annotated genes: dolichyl-diphosphooligosaccharide-protein glycotransferase activity (1)
Aspect: molecular function
Evidence codes: IEA electronic annotation

Genes annotated directly (1):
- ANIA_01455 (dolichyl-diphosphooligosaccharide--protein glycosyltransferase subunit STT3): enables, IEA
